# abnormal inguinal fat pad morphology

Organism: Mus musculus
Source: Mouse Genome Informatics, Mammalian Phenotype annotations of single-gene genotypes

any structural anomaly of the encapsulated adipose tissue found in the groin

Genes whose perturbation gives this phenotype (14):
- Adipoq (adiponectin, C1Q and collagen domain containing): Adipoq<tm1Pesch>/Adipoq<tm1Pesch> PMID:24531262
- Cebpa (CCAAT/enhancer binding protein alpha): Cebpa<tm1Gjd>/Cebpa<tm1Gjd> PMID:7652557
- Fmo5 (flavin containing monooxygenase 5): Fmo5<tm1Eshe>/Fmo5<tm1Eshe> PMID:26049045
- Lipa (lipase A, lysosomal acid type): Lipa<tm1Hodu>/Lipa<tm1Hodu> PMID:11290820
- Lmna (lamin A): Lmna<em1Fenz>/Lmna<+> PMID:36583724
- Pcsk1 (proprotein convertase subtilisin/kexin type 1): Pcsk1<N222D>/Pcsk1<N222D> PMID:16644867
- Pitpna (phosphatidylinositol transfer protein, alpha): Pitpna<tm1Vab>/Pitpna<tm1Vab> PMID:12788952; Pitpna<Gt(OST1152)Lex>/Pitpna<Gt(OST1152)Lex> PMID:12788952
- Plin3 (perilipin 3): Plin3<tm1.1Jbki>/Plin3<tm1.1Jbki> PMID:29440067
- Pparg (peroxisome proliferator activated receptor gamma): Pparg<tm1Mae>/Pparg<+> PMID:15254591
- Prdx5 (peroxiredoxin 5): Prdx5<tm1Dsle>/Prdx5<tm1Dsle> PMID:29777756
- Retsat (retinol saturase (all trans retinol 13,14 reductase)): Retsat<tm1Kpal>/Retsat<tm1Kpal> PMID:19940255
- Sirt1 (sirtuin 1): Sirt1<tm1Mcby>/Sirt1<tm1Mcby> PMID:18335035
- Vcpip1 (valosin containing protein (p97)/p47 complex interacting protein 1): Vcpip1<em1Zlou>/Vcpip1<em1Zlou> PMID:32649882
- Zeb1 (zinc finger E-box binding homeobox 1): Zeb1<Tw>/Zeb1<+> PMID:13539273

Further genes annotated to more specific terms (55):
- a (nonagouti)
- Acer1 (alkaline ceramidase 1)
- Adig (adipogenin)
- Aida (axin interactor, dorsalization associated)
- Akr1b7 (aldo-keto reductase family 1, member B7)
- Arv1 (ARV1 homolog, fatty acid homeostasis modulator)
- Bscl2 (BSCL2 lipid droplet biogenesis associated, seipin)
- Bub1b (BUB1B, mitotic checkpoint serine/threonine kinase)
- C1ql4 (complement component 1, q subcomponent-like 4)
- C1qtnf2 (C1q and tumor necrosis factor related protein 2)
- Ccny (cyclin Y)
- Cdkn1a (cyclin dependent kinase inhibitor 1A)
- Cdkn1b (cyclin dependent kinase inhibitor 1B)
- Cidec (cell death-inducing DFFA-like effector c)
- Cyth3 (cytohesin 3)
- Dok1 (docking protein 1)
- Drd2 (dopamine receptor D2)
- Ehd2 (EH-domain containing 2)
- Eif4ebp1 (eukaryotic translation initiation factor 4E binding protein 1)
- Eif4h (eukaryotic translation initiation factor 4H)
- Esr1 (estrogen receptor 1 (alpha))
- Esrra (estrogen related receptor, alpha)
- G0s2 (G0/G1 switch gene 2)
- Gdf15 (growth differentiation factor 15)
- Ghr (growth hormone receptor)
- Gng3 (guanine nucleotide binding protein (G protein), gamma 3)
- Id2 (inhibitor of DNA binding 2)
- Il1r1 (interleukin 1 receptor, type I)
- Kbtbd2 (kelch repeat and BTB (POZ) domain containing 2)
- Lep (leptin)
- Lgals12 (lectin, galactose binding, soluble 12)
- Lncenc1 (long non-coding RNA, embryonic stem cells expressed 1)
- Lpin1 (lipin 1)
- Mss51 (MSS51 mitochondrial translational activator)
- Mstn (myostatin)
- Nos3 (nitric oxide synthase 3, endothelial cell)
- Npffr2 (neuropeptide FF receptor 2)
- Npr3 (natriuretic peptide receptor 3)
- Npy6r (neuropeptide Y receptor Y6)
- Plaat3 (phospholipase A and acyltransferase 3)
- Plin1 (perilipin 1)
- Pnpla2 (patatin-like phospholipase domain containing 2)
- Pnrc2 (proline-rich nuclear receptor coactivator 2)
- Pomc (pro-opiomelanocortin-alpha)
- Ptpn1 (protein tyrosine phosphatase, non-receptor type 1)
- Rbl1 (RB transcriptional corepressor like 1)
- Rps6kb1 (ribosomal protein S6 kinase B1)
- Rxfp4 (relaxin family peptide receptor 4)
- Samd4 (sterile alpha motif domain containing 4)
- Selenom (selenoprotein M)
- Serpina3c (serine (or cysteine) peptidase inhibitor, clade A, member 3C)
- Slc30a5 (solute carrier family 30 (zinc transporter), member 5)
- Sprtn (SprT-like N-terminal domain)
- Wrn (Werner syndrome RecQ like helicase)
- Zfp467 (zinc finger protein 467)

Identifier: MP:0005336
Synonyms: abnormal inguinal fat depot morphology
Parent terms: is a abnormal abdominal fat pad morphology
Child terms with annotated genes: increased inguinal fat pad weight (20); decreased inguinal fat pad weight (38)
